# Kidney_Myers04_27genes

Organism: Homo sapiens
Source: GeneSigDB
Tissue: Kidney
Study organism: Human
Platform: Custom cDNA Array
Source paper: PMID 15231654, Table21

Table 2 Expression of stress response-related genes in response to RET  analyzed by microarray Genes were selected based on established relationships with stress response. Data are sorted on the ratio of gene expression in the presence versus the absence of RET expression (RET9:RET-ve).

Genes (21):
MAPKAPK2, CDC37, HSF1, AUH, ST13, HSPD1, HSPA1A, HSPA1L, DNAJA1, DNAJB1, SCARA3, FKBP4, DNAJC3, HSPA1B, HSPA2, DNAJB2, HSPA8, HSPE1, HSPH1, BAG1, UBQLN2
